Disease: Staphylococcal Pneumonia
Species: Homo sapiens
Database: Rat Genome Database disease ontology annotations
Description: Pneumonia caused by infections with bacteria of the genus STAPHYLOCOCCUS, usually with STAPHYLOCOCCUS AUREUS.
Identifier: DOID:9001049
Synonyms: Staphylococcal Pneumonias; Staphylococcus Aureus Pneumonia; Staphylococcus Aureus Pneumonias
Parent terms: is a bacterial pneumonia; is a Staphylococcal Infections
Evidence codes: IDA direct assay; ISO sequence orthology

Genes annotated directly (15):
- AKT1 (AKT serine/threonine kinase 1): treatment, ISO PMID:23613163
- CD86 (CD86 molecule): ISO PMID:20949109
- CFTR (CF transmembrane conductance regulator): ISO PMID:28289144
- CSF3 (colony stimulating factor 3): treatment, IDA PMID:10228098
- FN1 (fibronectin 1): ISO PMID:12065530
- IFNAR1 (interferon alpha and beta receptor subunit 1): ISO PMID:19603548 | susceptibility, ISO PMID:19603548
- IL10 (interleukin 10): ISO PMID:22940620
- IL15 (interleukin 15): ISO PMID:18390740
- IL1B (interleukin 1 beta): ISO PMID:20065029
- IL33 (interleukin 33): ISO PMID:28401938
- NOD2 (nucleotide binding oligomerization domain containing 2): ISO PMID:20493961
- PRKN (parkin RBR E3 ubiquitin protein ligase): ISO PMID:28663335
- PTPN11 (protein tyrosine phosphatase non-receptor type 11): ISO PMID:31782850 | severity, ISO PMID:31782850
- RIPK3 (receptor interacting serine/threonine kinase 3): treatment, ISO PMID:25445964
- SFTPB (surfactant protein B): ameliorates, IDA PMID:20007532
